Transcription factor: ZBED9 (SCAN domain containing 3)
Species: Homo sapiens
Database: ChEA3 tissue library, innate immunity
Content: genes co-expressed with the factor in samples of this tissue

Co-expressed genes (300):
SLC6A15, JMY, EIF4A2, RSRC2, EFNA2, HINT3, SH3BGRL2, KIDINS220, EPHA4, RBM24, RAI2, TRA2A, HNRNPH3, HSPA12A, ARMH4, MATCAP2, ELAVL3, CCDC181, FUBP3, ZNF322, PREPL, TCEAL7, MEX3B, DNAJC6, CFAP210,
NPTX2, WDR47, SLC8A2, CDR1, TNKS, CDKL2, SCN8A, TNRC6C, HS6ST2, TMEM151B, KMT5B, RSF1, YLPM1, KDM5B, SMC3, PPP1R3F, RABGAP1, ZNF711, AC019097.7, CC2D2A, ZDBF2, UBFD1, PCDHA11, MLF1, CAMSAP3,
YWHAE, WDR19, FAM168B, AASS, PUM1, LRCH2, JAM3, AXIN2, KCTD8, IRS1, PNN, TACR3, PPIG, METAP2, YES1, ESF1, ZMYND11, RSPO2, FAM184A, SERINC1, PCDH17, ADAMTS20, ARHGAP39, USP31, PPFIA3,
KAT6A, TRPC1, OGA, LRP6, CADM2, YAP1, DYNLL2, IFT54, LSM14A, RCBTB1, UBE2O, ARHGAP12, EFNA3, CDK5R1, DTX3, FXR1, GPRASP2, ZNF300, RPE65, EDA2R, PEG3, SOCS7, ZRANB1, NSD3, PCDHA12,
TOX3, PARD3, FREM2, ATF7IP, IL17D, RUNDC3B, FAXC, UNC119B, KLHDC9, GKAP1, BOD1L1, NOL4, MAGI2, ZNRF3, WASF1, TSPYL4, TJP1, RRAGB, HNRNPDL, RUFY3, PCDHAC1, ZNF532, SNAP91, PYGO1, PRKAA2,
FAM171B, GPRASP3, FBXO11, NBEA, LCA5, YTHDC1, EN2, ZNF536, ELOVL4, DZIP1, CEP162, SEC63, RP11-618P17.4, TP53BP1, NR3C2, GREB1L, NKAPD1, TENM4, ARGLU1, CDC42BPA, PCDH10, PCDHA6, PCDHA7, NEK11, WNK3,
PCDH7, TEAD1, CDH10, PAFAH1B1, MYO5B, LMTK2, VWA3A, AKAP9, SREK1, SOX9, PDZRN3, PAX3, SETBP1, SYT16, CAND2, SCRN1, MRFAP1L1, RIMS4, FOXJ1, PCBP2, NALF2, LUC7L2, MID1, GALNT13, FSTL5,
XKR7, CACHD1, CFAP20, DACH1, SLC12A2, DLG3, RFX3, ODAD4, RALYL, MAL2, SPPL3, FAT4, NCKAP1, RIMS1, UNC5D, TRPC4, CLIP3, SULT4A1, TMEM47, DTNA, EPHA7, GUCY1A2, KAT6B, TMEM200C, FRMD3,
NUDT10, ATRX, MAGI1, MAP7D2, LRRC4C, PGM2L1, CLVS2, NCAM2, CXADR, ZFYVE9, LIPG, FAM117B, TMEM178B, PPP1R3C, ASXL3, WLS, MAPK8IP2, PRKCE, IRX5, UBE2QL1, ATRNL1, DLG5, BICD1, GRID1, CRISPLD1,
DLG2, MPDZ, CASK, CFDP1, RPRD1A, CUL3, HNRNPA3P6, CASD1, CIMAP3, SCN3A, NAP1L3, KCNT2, CDKN1B, KLF12, HNRNPH1, RP3-403A15.5, KIF5C, RUNDC3A, NYAP1, GSK3B, PAK3, KLHL23, DNALI1, PRICKLE2, MATR3,
TCEAL5, TARDBP, PRKCI, SPTBN1, UBE3A, FAT3, ZIM2, SAMD8, KCNJ4, TMEFF1, SV2A, PTPN21, EFNB2, GABRB3, FGF2, ZNF608, MBOAT2, MAGI3, GLI3, NUDT3, TRIM37, EPB41L4B, ANKRD50, TTLL7, SCN3B,
EPHA5, ILDR2, ARFGEF3, SRCIN1, IRX2, ZIC3, MARK1, SLC25A4, CAP2, GRIA3, TVP23C-CDRT4, CEBPG, HSPA4L, ZIC5, FBXO3, CLSTN1, KIF5A, RCN2, SMARCA1, PSD2, NUCLEOLIN, BSN, WNT3, TMEFF2, GPRASP1
